# inositol 1,4,5-trisphosphate receptor activity involved in regulation of postsynaptic cytosolic calcium levels

Organism: Mus musculus
Source: Gene Ontology annotations
Aspect: molecular function
Evidence codes: EXP inferred from experiment; IDA direct assay; IMP mutant phenotype

Any inositol 1,4,5-trisphosphate receptor activity that is involved in regulation of postsynaptic cytosolic calcium ion concentration.

Genes annotated directly (1):
- Itpr1 (inositol 1,4,5-trisphosphate receptor 1): enables, EXP (occurs in Schaffer collateral - CA1 synapse) PMID:11117745; IDA (occurs in Schaffer collateral - CA1 synapse) PMID:11117745; IMP (occurs in Schaffer collateral - CA1 synapse) PMID:11117745

Identifier: GO:0098695
Synonyms: IP3 receptor activity involved in regulation of postsynaptic cytosolic calcium levels
Parent terms: is a inositol 1,4,5-trisphosphate-gated calcium channel activity
